# tunnel of Corti

Organism: Mus musculus
Source: Alliance of Genome Resources curated wild-type expression
Aspect: anatomical structure

Genes expressed here (1):
- Kcnq4 (potassium voltage-gated channel, subfamily Q, member 4): (TS28, RT-PCR) PMID:16207888

Identifier: EMAPA:37976
Parent terms: part of organ of Corti
